Organism: Gallus gallus
Source: miEAA, GO Annotations indirect mature

microRNAs (4):
gga-miR-199-5p gga-miR-1a-3p gga-miR-221-3p gga-miR-23b-5p

microRNA set: heart development (GO:0007507)
